CNOT3
Homo sapiens, miEAA, miRTarBase mature

microRNAs (3):
hsa-let-7c-5p hsa-miR-652-3p hsa-miR-185-3p
